Organism: Caenorhabditis elegans
Source: WormEnrichr library Coexpression Predicted GO Biological Process 2018
Set type: genes predicted for the term from their co-expression with genes already linked to it

Genes (200):
aagr-1 aagr-2 abhd-3.1 abhd-3.2 abt-4 acl-12 acl-7 acox-1.4 acs-1 acs-2 adh-1 adt-2 aex-1 alh-8 amt-1 aqp-1 asm-2 asp-1 asp-2 asp-3 asp-4 asp-5 asp-6 B0303.11 bcat-1
bckd-1B bre-3 C01B10.3 C31H5.6 C49C3.9 catp-7 cept-1 cgt-2 clec-218 clec-7 cnnm-2 col-42 cpl-1 cpna-1 cpr-1 cpr-4 cpr-6 cpt-2 cpt-5 cpz-2 csq-1 ctsa-1.1 cyld-1 cyp-33C3 cyp-33C7
cyp-34A5 cyp-34A8 cyp-34A9 cyp-35A2 D2030.2 dach-1 ech-7 eelo-2 elo-1 elo-2 elo-3 elo-6 endu-2 erm-1 F11F1.1 F19C7.2 F26A3.4 F35C8.5 F35F10.1 F43C11.7 F56F10.1 fat-1 fat-2 fat-3 fat-4
fat-5 fat-6 fce-1 fshr-1 gba-1 gcp-2.1 glc-1 glna-1 got-2.2 gpd-3 gpdh-2 gsy-1 gta-1 gtl-1 hacl-1 hizr-1 hpd-1 hpo-8 ipla-1 itr-1 K07E3.4 K08D8.5 K12H4.7 kars-1 kgb-2
klf-1 ldp-1 lgmn-1 lipl-5 ltah-1.2 lys-1 lys-2 lys-7 mars-1 mdh-1 men-1 msi-1 nas-5 nhr-80 nkb-3 nlp-40 nrf-5 nspg-6 nstp-2 oatr-1 oaz-1 osm-11 pbo-4 pck-2 pcp-1
pgm-1 pgp-11 pgp-3 pitr-1 pmt-1 pmt-2 pod-2 ppm-2 prel-3 pyk-2 R07E3.1 rack-1 rme-1 rpl-14 rpl-15 rpl-17 rpl-22 rpl-24 rpl-6 rpl-7 rpl-9 rplp-0 rps-10 rps-14 rps-20
rps-3 rps-4 rps-7 rps-8 sek-4 slc-17.6 slfl-5 sma-10 sma-4 smf-3 smp-2 spl-1 spl-3 spp-1 spp-5 sptl-1 srdh-1 strt-10 sulp-2 sulp-7 swt-1 swt-6 T02G5.7 T04A8.7 T09F3.2
T25B9.9 tars-1 tbc-14 tbh-1 thn-2 tmem-135 tpi-1 trak-1 ttm-2 twk-1 uda-1 upb-1 vha-16 vha-6 vit-6 Y105C5A.24 Y32F6A.4 Y32F6A.5 Y40H7A.10 Y47G6A.5 Y51A2D.13 Y51B9A.9 Y70G10A.3 Y7A5A.1 zipt-2.1

Set: unsaturated fatty acid metabolic process (GO:0033559)
